protein transport
Rattus norvegicus, Gene Ontology annotations

The directed movement of proteins into, out of or within a cell, or between cells, by means of some agent such as a transporter or pore.

Identifier: GO:0015031
Parent terms: is a transport; is a intracellular protein localization; is a establishment of protein localization
Child terms with annotated genes: intracellular protein transport (517); protein secretion (128); protein import (11); endocytic hemoglobin import into cell (2); symbiont intracellular protein transport in host (1); retrograde protein transport, ER to cytosol (18); transferrin transport (12); glycoprotein transport (3); opsin transport (2); lipoprotein transport (21); Golgi to plasma membrane protein transport (33); ubiquitin-dependent endocytosis (7); protein transport within extracellular region (1); protein transmembrane transport (74); microtubule-based protein transport (19); neurotransmitter receptor transport (33); cytosol to ERGIC protein transport (1)
Aspect: biological process
Further genes annotated only to more specific terms: 676
Evidence codes: IBA biological aspect of ancestor; IDA direct assay; IEA electronic annotation; ISO sequence orthology; ISS sequence or structural similarity

Genes annotated directly (12):
- Arrdc1 (arrestin domain containing 1): involved in, ISS; IEA; ISO
- Mlc1 (modulator of VRAC current 1): involved in, IDA PMID:19931615
- Ppt1 (palmitoyl-protein thioesterase 1): involved in, ISO; ISS PMID:8895569
- Ramp1 (receptor activity modifying protein 1): involved in, IBA; ISO
- Ramp2 (receptor activity modifying protein 2): involved in, ISS; IBA; ISO
- Ramp3 (receptor activity modifying protein 3): involved in, IBA; ISO
- Rcn3 (reticulocalbin 3): involved in, ISS; IEA; ISO
- Rtn2 (reticulon 2): acts upstream of or within, IDA PMID:18096700
- Rufy1 (RUN and FYVE domain containing 1): acts upstream of or within, ISO | involved in, IBA
- Scamp1 (secretory carrier membrane protein 1): involved in, IEA; ISS; ISO
- Snx4 (sorting nexin 4): involved in, IEA; IBA; ISO
- Snx7 (sorting nexin 7): involved in, IBA; IEA; ISO

Genes annotated directly: involved in, IEA (61):
Ap3s1, Rab11fip3, Sel1l, Gnptab, Ap4e1, Ist1, Glp1r, Vps37a, Rab11fip4, ENSRNOG00000062839, Rab11fip5, Ap1s3, Sec61a1, Sec62, Snx20, Ap4s1, Ap3d1, Duoxa2, Rab11fip2, Ktn1, Ap2a1, Vps37c, Scamp4, Myo5c, Scamp5,
Ap3s2, Tom1l2, Vps37d, Uevld, Snx33, Gdi1, Tsg101, Arl8b, Sec61gl2, Ap2b1, Nme4, Sec61gl5, Vps35, Ap2a2, Myo5a, Ap1s2, Scamp3, Rrbp1, Gga2, Sec61gl4, Ap1s1, Vps37b, Sec61g, Myo5b, Ap2s1,
Ap4b1, Sec61a2, Cog2, Ap1b1, ENSRNOG00000064831, Gga1, Gdi2, Duoxa1, Arl8a, Cubn, Tom1

Genes annotated directly: acts upstream of or within, ISO (18):
Elmod3 Elmod1 Frmpd1 Fras1 Rab4a Psen2 Psen1 Kcnq3 Arl6ip5 Vhl RT1-DMa Cav1 Cd2ap Dag1 Col1a1 Agrn Kcnq2 Mon1a

Genes annotated directly: involved in, IBA (4):
Chmp1a Chmp2b Chmp1b2 Chmp3

Genes annotated directly: involved in, ISS; ISO (4):
- Arrdc4 (arrestin domain containing 4)
- Cd3g (CD3 gamma subunit of T-cell receptor complex)
- Hikeshi (heat shock protein nuclear import factor hikeshi)
- Myh9 (myosin, heavy chain 9)

Genes annotated directly: involved in, ISO (10):
Calcrl Cep290 Cmtm6 Dennd10 Kif3a Lrp2 Mia3 Snx30 Vamp2 Vps33b

Genes annotated directly: involved in, IEA; ISO (5):
- Cenpf (centromere protein F)
- Lman2l (lectin, mannose-binding 2-like)
- Scamp2 (secretory carrier membrane protein 2)
- Snx18 (sorting nexin 18)
- Rd3 (RD3 regulator of GUCY2D)
